Relations of Homo sapiens AKAP11 in curated interaction databases, through Pathway Commons

AKAP11 interacts with AGRN (BioGRID) [PMID 29872149]; AP2M1 (IntAct/BioGRID) [PMID 26186194, 28514442, 33961781]; CDKN2A (IntAct) [PMID 34591642]; CDKN2AIP (BioGRID) [PMID 33961781]; CEP43 (IntAct/BioGRID) [PMID 26638075]; CFAP184 (BioGRID) [PMID 33961781]; CHMP4B (BioGRID) [PMID 31586073]; CRAMP1 (IntAct/BioGRID) [PMID 28514442, 33961781]; CREB3L3 (BioGRID) [PMID 33961781]; CUL3 (IntAct/BioGRID) [PMID 21145461, 35563538]; DCLRE1C (IntAct/BioGRID) [PMID 26186194, 28514442]; DEPTOR (BioGRID) [PMID 35216969]; DERL1 (BioGRID) [PMID 34079125]; DISC1 (IntAct) [PMID 31413325]; DNA2 (IntAct/BioGRID) [PMID 28514442, 33961781]; DNAJC1 (BioGRID) [PMID 33957083]; DUSP16 (BioGRID) [PMID 33961781]; DYRK1A (BioGRID) [PMID 30773093]; DYRK1B (IntAct/BioGRID) [PMID 23602568, 32707033]; EGLN3 (BioGRID) [PMID 26972000]; ERMAP (IntAct/BioGRID) [PMID 28514442, 33961781]; ETFB (IntAct/BioGRID) [PMID 28514442, 33961781]; FAM43A (BioGRID) [PMID 26186194]; FGD5 (BioGRID) [PMID 33961781]; FGF11 (BioGRID) [PMID 33961781].
AKAP11 interacts with FGF14 (BioGRID) [PMID 33961781]; GOLGA6L2 (BioGRID) [PMID 33961781]; GSK3A (IntAct/BioGRID) [PMID 30824926, 33961781, 36779422]; GSK3B (IntAct/BioGRID/HPRD) [PMID 12147701, 23602568, 29568061, 32707033, 35271311, 36779422]; H1-2 (IntAct/BioGRID) [PMID 30021884]; H2BC21 (IntAct/BioGRID) [PMID 30021884]; H2BC9 (IntAct/BioGRID) [PMID 30021884]; HAX1 (BioGRID) [PMID 32877691]; HSCB (IntAct/BioGRID) [PMID 28380382]; HSPB8 (BioGRID) [PMID 33961781]; IQCF2 (BioGRID) [PMID 33961781]; KIF14 (BioGRID) [PMID 31586073]; KLHL28 (IntAct/BioGRID) [PMID 28514442, 33961781]; KRT8 (BioGRID) [PMID 34079125]; LECT2 (BioGRID) [PMID 33961781]; LITAF (IntAct) [PMID 32814053]; LRRC59 (BioGRID) [PMID 34079125]; MAP10 (BioGRID) [PMID 33961781]; MAP1LC3B (BioGRID) [PMID 31006538]; MCM5 (BioGRID) [PMID 33961781]; MLF1 (IntAct/BioGRID) [PMID 26186194, 28514442, 33961781]; MYO6 (IntAct/BioGRID) [PMID 29467281]; NAPG (BioGRID) [PMID 26186194, 33961781]; NDN (IntAct/BioGRID) [PMID 32529326]; NPAS1 (BioGRID) [PMID 33961781].
AKAP11 interacts with NPM1 (BioGRID) [PMID 23402259]; NUAK1 (IntAct/BioGRID) [PMID 32707033]; PHB1 (IntAct) [PMID 20195357]; PICK1 (BioGRID) [PMID 33961781]; PIGH (BioGRID) [PMID 33961781]; PLD1 (BioGRID) [PMID 33961781]; PPP1CA (BioGRID/HPRD) [PMID 10209101, 12147701]; PPP1CB (BioGRID) [PMID 12147701]; PPP1CC (BioGRID/HPRD) [PMID 10209101, 12147701]; PRKACA (IntAct/BioGRID) [PMID 23455922, 32707033, 33957083, 35271311]; PRKACB (IntAct/BioGRID) [PMID 23455922, 28514442, 32707033, 33961781, 36736316]; PRKACG (BioGRID) [PMID 33961781]; PRKAR1A (IntAct/BioGRID/HPRD) [PMID 10864471, 26186194, 28514442, 31980649, 33961781]; PRKAR1B (BioGRID) [PMID 33961781]; PRKAR2A (BioGRID/HPRD) [PMID 8621616, 12147701, 12672969]; PRKAR2B (IntAct/BioGRID/HPRD) [PMID 10864471, 26186194, 28514442, 33961781]; PRKCA (BioGRID) [PMID 36736316]; PRKN (BioGRID) [PMID 35256949]; RAB7A (BioGRID) [PMID 34432599]; RABGGTB (IntAct/BioGRID) [PMID 26186194, 28514442, 33961781]; RABL2A (BioGRID) [PMID 26186194]; RARA (BioGRID) [PMID 23402259]; ROPN1 (BioGRID) [PMID 33961781]; RPL28 (IntAct/BioGRID) [PMID 28514442]; SEC61B (BioGRID) [PMID 34079125].
AKAP11 interacts with SEC62 (BioGRID) [PMID 34079125]; SFN (IntAct/BioGRID) [PMID 36931259]; SFRP4 (BioGRID) [PMID 26186194, 33961781]; SLX4 (IntAct) [PMID 19596235]; SMAD4 (BioGRID) [PMID 31932471]; SMYD2 (IntAct/BioGRID) [PMID 17353931]; SOX2 (IntAct/BioGRID) [PMID 23667531]; SRP14 (BioGRID) [PMID 33961781]; SULF2 (BioGRID) [PMID 33961781]; TFDP3 (BioGRID) [PMID 26186194]; TIMP3 (BioGRID) [PMID 33961781]; TRIM67 (BioGRID) [PMID 36215168]; TRMT1 (IntAct/BioGRID) [PMID 28514442]; TSPYL1 (IntAct/BioGRID) [PMID 28514442, 33961781]; VAPA (IntAct/BioGRID) [PMID 28514442, 33961781, 35271311]; VAPB (IntAct/BioGRID) [PMID 26186194, 28514442, 33961781, 35271311]; VIRMA (BioGRID) [PMID 29507755]; VPS28 (IntAct/BioGRID) [PMID 26186194, 28514442, 33961781]; VPS33B (BioGRID) [PMID 29778605]; WEE2-AS1 (BioGRID) [PMID 36168628]; YWHAB (IntAct/BioGRID) [PMID 36931259]; YWHAE (IntAct/BioGRID) [PMID 36931259]; YWHAG (IntAct/BioGRID) [PMID 36931259]; YWHAH (IntAct/BioGRID) [PMID 36931259]; YWHAQ (IntAct/BioGRID) [PMID 36931259].
AKAP11 interacts with YWHAZ (IntAct/BioGRID) [PMID 36931259]; ZYX (BioGRID) [PMID 34079125].